microRNA set: Kansl3
Species: Mus musculus
Database: miEAA, TransmiR Transcription factors precursor

microRNAs (88):
mmu-mir-6947, mmu-mir-5122, mmu-mir-5625, mmu-mir-6516, mmu-mir-7065, mmu-mir-6897, mmu-mir-101c, mmu-mir-7674, mmu-mir-695, mmu-mir-6933, mmu-mir-7029, mmu-mir-27b, mmu-mir-6922, mmu-mir-3060, mmu-mir-7669, mmu-mir-6900, mmu-mir-7654, mmu-mir-1930, mmu-mir-5621, mmu-mir-5131, mmu-mir-8103, mmu-mir-7027, mmu-mir-3068, mmu-mir-6546, mmu-mir-697,
mmu-mir-1970b, mmu-mir-106b, mmu-mir-6921, mmu-mir-1945, mmu-mir-3066, mmu-mir-7068, mmu-mir-3084-1, mmu-mir-7070, mmu-mir-6986, mmu-mir-6970, mmu-mir-6913, mmu-mir-1929, mmu-mir-3091, mmu-mir-7666, mmu-mir-6966, mmu-mir-6998, mmu-mir-7028, mmu-mir-8111, mmu-mir-23b, mmu-mir-210, mmu-mir-140, mmu-mir-25, mmu-mir-6907, mmu-mir-719, mmu-mir-6984,
mmu-mir-1967, mmu-mir-7036a, mmu-mir-7663, mmu-mir-186, mmu-mir-5620, mmu-mir-5615-1, mmu-mir-7026, mmu-mir-5619, mmu-mir-12188, mmu-mir-3473g, mmu-mir-6942, mmu-mir-3062, mmu-mir-24-1, mmu-mir-12187, mmu-mir-7088, mmu-mir-93, mmu-mir-6905, mmu-mir-8092, mmu-mir-6987, mmu-mir-6958, mmu-mir-688, mmu-mir-7069, mmu-mir-6971, mmu-mir-1896, mmu-mir-6371,
mmu-mir-7002, mmu-mir-7037, mmu-mir-5136, mmu-mir-7059, mmu-mir-339, mmu-mir-7033, mmu-mir-6402, mmu-mir-383, mmu-mir-3473d, mmu-mir-6936, mmu-mir-423, mmu-mir-7648, mmu-mir-3094
